ZNF140 (zinc finger protein 140)
Homo sapiens, ChEA3 tissue library, muscle

Content: genes co-expressed with the factor in samples of this tissue

Co-expressed genes (300):
TMF1, USP3, ULK4, ZNF267, DNAJB14, TMEM161B, WRN, CSNK1G1, C3orf38, ALG10, MTERF1, THOC1, FBXL13, ZNF700, NOL10, WDR89, ZNF600, KIF27, PARP8, PPHLN1, MED6, SREK1, RBM39, CREB1, ODR4,
RUFY2, TMEM260, ATR, GTF2H2C, MED23, PGGT1B, BAZ1A, UHRF2, INTS6, ZBTB35, ZNF451, UTP6, CSNK1A1, CNOT2, TTC5, ZCCHC7, PIK3C3, FAM151B, TAOK1, SOCS4, TMEM87A, AHI1, CCNT1, PALB2, GPATCH2,
HDX, SHQ1, ZNF322, MIER3, TGS1, CD2AP, LRRC37BP1, ERVK3-1, STXBP4, ZNF525, SPICE1, PHLPP2, KRAS, CEP162, ZNF649, CCDC186, ZNF529, PLEKHA3, ZNF81, ZNF277, GNAI3, UBA6, NSUN3, ZNF121, IFT38,
OAZ3, CDYL2, TMEM62, UTP15, ZNF701, WDR36, CFAP44, ZNF518A, ANKRD18CP, ZNF484, RSPRY1, ZNF441, SLFN12, DDX10, TENT2, STK4, INTS4, ZNF281, RP11-295P9.13, ACAP2, ATF2, SUGT1, BRWD3, EAF1, ZNF761,
CDC14A, PMS2, ZNF561, MCM9, ROCK1, CCT6A3P, IFT70B, STPG4, SEC22B, ZNF816, MAK16, PMM2, CEP152, ZNF229, CH17-385C13.2, ZNF410, CYP4F11, ZNF614, AFTPH, TEX10, PUM3, GCC2, CCNC, GAN, RP11-113D6.10,
WDR70, FRG1HP, RAD51B, DNAAF4, RRN3P1, HLA-DPB2, RLIG1, NSUN6, TUT7, ANGEL2, TRDMT1, SLC25A32, DMTF1, CYP19A1, TNFRSF10A, CCNH, UTP25, POLK, RP11-611O2.3, RP11-526D8.11, FBXL2, LLPH, DNAH14, HEPHL1, PPFIA1,
PAPOLG, FER, PTEN, QTRT2, CHRM5, COG3, RP11-159D12.5, PCNX4, ZNF605, RXYLT1, LCORL, SPOPL, HAPSTR1, CNTLN, CEP295, CDK12, FAM91A1, ERCC4, GOLGB1, GDAP2, TAF1A, SMARCA5, USP45, AP3B1, SP140,
DDX52, NKAPP1, SPDYA, KATNBL1, ZFP90, ECD, ZNF841, PFN1P2, EIF2AK2, HERC4, CFL1P1, ZNF736, RLIM, RP4-777O23.3, ATP6V1C1, CSNK1G3, EFCAB13, CDK17, PTPN22, STX6, PHF20L1, DCLRE1C, HSPA14, MTHFD2L, DHX29,
ZNF136, SLC2A13, IPMK, RAB3GAP2, PTPN2, MTAP, SNX18P3, ERCC6L2, DGKE, BRAF, DUSP18, VIRMA, IL36RN, SP3, WASHC4, CBLB, CFAP91, WDR5B, CNOT10, RELCH, LINS1, RLF, ITCH, PRICKLE2, ZNF823,
UBXN8, L3HYPDH, GGNBP2, ZNF654, SMC5, FAM231D, RANBP17, KIAA0825, RP11-705C15.2, CASP8AP2, AC002429.5, THADA, DMXL2, ZNF544, ALG1L2, KLRA1P, ZBTB1, NOTCH2NLA, PPP4R2, PDXDC2P, ZNF350, ZBTB24, OR2A9P, CHORDC1, FNDC3A,
CC2D2B, ZC3H14, ZDHHC17, PIBF1, PIK3C2A, DCAF13P3, HSD17B7, AP000866.1, PARP11, ZNF461, RAET1E, IQUB, RP11-815J4.6, CHD1, NAA15, ADAT1, DYNC2LI1, AQR, TRIM4, STAM2, ZNF227, ANKRD36, IGSF5, LRRC34, ZNF813,
RP11-437B10.1, VPS54, CPEB2, U2SURP, DNM3, NUDCD2, AC092881.1, LRRC37B, WDR35, MYO1H, ARMC2, BBOF1, ZNF337, ZNF773, KRABD5, ZNF28, SUZ12P1, LIN7C, SENP1, RAB33B, NCKAP1, METTL15, RP11-15B24.5, NFAT5, ITPR2
